TCMDC-123730
Homo sapiens, DGIdb

Targets (6):
- RECQL (RecQ like helicase): DTC
- IDH1 (isocitrate dehydrogenase (NADP(+)) 1): DTC
- MAPK1 (mitogen-activated protein kinase 1): DTC
- EHMT2 (euchromatic histone lysine methyltransferase 2): DTC
- BLM (BLM RecQ like helicase): DTC
- WRN (WRN RecQ like helicase): DTC
